PMC3037835__F5
Homo sapiens, Harmonizome dataset PFOCR Pathway Figure Associations 2023

Major pathways of lipid metabolism in yeast (Pathway Figure Optical Character Recognition, )

Study: PMC3037835
Link: https://pfocr.wikipathways.org/figures/PMC3037835__F5.html
Set type: pathway

Genes (10):
- PC (pyruvate carboxylase)
- CSH1 (chorionic somatomammotropin hormone 1)
- IDI1 (isopentenyl-diphosphate delta isomerase 1)
- PSD2 (pleckstrin and Sec7 domain containing 2)
- FEN1 (flap structure-specific endonuclease 1)
- GPT2 (glutamic--pyruvic transaminase 2)
- GPD2 (glycerol-3-phosphate dehydrogenase 2)
- PLB1 (phospholipase B1)
- PLD1 (phospholipase D1)
- CDS1 (CDP-diacylglycerol synthase 1)
